peptide pheromone maturation
Arabidopsis thaliana, Gene Ontology annotations

The generation of a mature, active peptide pheromone via processes unique to its processing and modification. An example of this process is found in Saccharomyces cerevisiae.

Identifier: GO:0007323
Synonyms: pheromone processing
Parent terms: is a protein maturation
Aspect: biological process
Evidence codes: IBA biological aspect of ancestor

Genes annotated directly (2):
- AT1G10095 (Protein prenylyltransferase superfamily protein): involved in, IBA
- FTA (farnesyltransferase A): involved in, IBA
